USP22 (Homo sapiens): relations recorded in curated interaction databases

USP22 interacts with AASDHPPT (IntAct/BioGRID) [PMID 19615732, 25416956, 26186194, 28514442, 32296183, 33961781]; ACTR2 (BioGRID) [PMID 35271311]; ACTR3 (BioGRID) [PMID 35271311]; APBA1 (BioGRID) [PMID 33961781]; AR (BioGRID) [PMID 34548474]; ARPC1A (BioGRID) [PMID 35271311]; ARPC2 (BioGRID) [PMID 35271311]; ARPC5 (BioGRID) [PMID 35271311]; ARPC5L (BioGRID) [PMID 35271311]; ATXN7 (IntAct/BioGRID) [PMID 18206972, 18206973, 19843541, 21746879, 24981860, 26195632 and 1 more]; ATXN7L1 (BioGRID) [PMID 33961781, 35271311]; ATXN7L2 (IntAct/BioGRID) [PMID 19615732, 24981860]; ATXN7L3 (IntAct/BioGRID) [PMID 18206972, 19114550, 19615732, 23382074, 24981860, 26186194 and 5 more]; ATXN7L3B (IntAct/BioGRID) [PMID 19615732, 27601583]; BAG4 (IntAct/BioGRID) [PMID 32296183]; BIRC5 (BioGRID) [PMID 32973959]; BLK (BioGRID) [PMID 36736316]; BMI1 (BioGRID) [PMID 29788550]; BRD4 (BioGRID) [PMID 32416067, 33826947]; C3AR1 (IntAct/BioGRID) [PMID 28514442, 33961781]; C3orf18 (BioGRID) [PMID 33961781]; CAPZB (BioGRID) [PMID 35271311]; CCAR2 (BioGRID) [PMID 35913115]; CCNB1 (BioGRID) [PMID 27030811]; CD1B (IntAct/BioGRID) [PMID 26186194, 28514442, 33961781].
USP22 interacts with CD274 (IntAct/BioGRID) [PMID 26186194, 28514442, 31399419, 32665011, 33961781]; CD70 (IntAct/BioGRID) [PMID 28514442, 33961781]; CDC20 (BioGRID) [PMID 27030811]; CDC23 (BioGRID) [PMID 27030811]; CDK1 (BioGRID) [PMID 27030811]; CLEC2B (BioGRID) [PMID 33961781]; CNOT1 (IntAct/BioGRID) [PMID 19615732]; CNOT10 (IntAct/BioGRID) [PMID 19615732]; CREB3L1 (IntAct/BioGRID) [PMID 28514442, 33961781]; CTDSP1 (BioGRID) [PMID 33961781]; CUL3 (BioGRID) [PMID 35563538]; CYB5B (BioGRID) [PMID 33961781]; DEDD (IntAct/BioGRID) [PMID 19615732]; DNAJC5 (BioGRID) [PMID 33961781]; DPP4 (BioGRID) [PMID 30197002]; DSP (BioGRID) [PMID 35449157]; E2F6 (BioGRID) [PMID 34339800]; E2F7 (BioGRID) [PMID 34339800]; ENPP6 (IntAct/BioGRID) [PMID 28514442, 33961781]; ENY2 (IntAct/BioGRID) [PMID 18206972, 19615732, 24981860, 27601583, 35271311]; EPRS1 (BioGRID) [PMID 35449157]; EZH2 (BioGRID) [PMID 29669287]; FAM234A (BioGRID) [PMID 33961781]; FAM50A (BioGRID) [PMID 35271311]; FASN (IntAct/BioGRID) [PMID 28514442, 33961781, 36333288].
USP22 interacts with FBXL22 (BioGRID) [PMID 33961781]; FUBP1 (IntAct/BioGRID) [PMID 21779003]; FXYD3 (BioGRID) [PMID 33961781]; GIP (BioGRID) [PMID 33961781]; GYPA (BioGRID) [PMID 33961781]; H2AC20 (BioGRID) [PMID 21746879]; H2AC4 (BioGRID) [PMID 18469533]; H2AC8 (BioGRID) [PMID 18469533]; H2BC21 (BioGRID) [PMID 21746879]; H2BC3 (BioGRID) [PMID 18469533]; HADHA (BioGRID) [PMID 35449157]; HEXA (IntAct/BioGRID) [PMID 16169070]; HIF1A (BioGRID) [PMID 31776228]; HNRNPM (BioGRID) [PMID 35449157]; IARS1 (BioGRID) [PMID 35449157]; IFT20 (BioGRID) [PMID 33961781]; IKZF2 (BioGRID) [PMID 34339800]; KAT2A (IntAct/BioGRID) [PMID 18206972, 18206973, 18838386, 19114550, 19615732, 21746879 and 4 more]; KAT2B (BioGRID) [PMID 24981860, 31753913]; KDM1A (BioGRID) [PMID 27501329, 31833203, 33475455]; KIF7 (IntAct/BioGRID) [PMID 19615732, 33961781]; KLF6 (IntAct/BioGRID) [PMID 35140242]; KLHL23 (IntAct/BioGRID) [PMID 19615732]; LCTL (BioGRID) [PMID 33961781]; LDLRAD1 (BioGRID) [PMID 33961781].
USP22 interacts with LDLRAD4 (IntAct/BioGRID) [PMID 28514442, 33961781]; LRRN2 (IntAct/BioGRID) [PMID 28514442, 33961781]; LYPD3 (IntAct/BioGRID) [PMID 26186194, 28514442, 33961781]; MAVS (BioGRID) [PMID 30410068]; MDM4 (BioGRID) [PMID 25547493]; MFAP5 (BioGRID) [PMID 33961781]; MINDY2 (IntAct/BioGRID) [PMID 26186194, 28514442, 33961781]; MOV10 (BioGRID) [PMID 22658674]; MRPL10 (IntAct/BioGRID) [PMID 16169070]; MRPL44 (IntAct/BioGRID) [PMID 21900206]; MTUS2 (IntAct/BioGRID) [PMID 32296183]; MYC (IntAct/BioGRID) [PMID 18206973, 28160502, 30415952, 31511647, 35140242]; MYO1B (BioGRID) [PMID 35449157]; NFATC2 (IntAct/BioGRID) [PMID 24561192]; NPHP1 (IntAct/BioGRID) [PMID 26638075]; NT5E (IntAct/BioGRID) [PMID 26186194, 28514442, 33961781, 36628293]; NXF1 (BioGRID) [PMID 22658674]; OFD1 (IntAct/BioGRID) [PMID 26638075]; PABPC1 (BioGRID) [PMID 35449157]; PACC1 (IntAct/BioGRID) [PMID 28514442, 33961781]; PALB2 (BioGRID) [PMID 31685642]; PLA2G10 (BioGRID) [PMID 33961781]; POFUT2 (IntAct/BioGRID) [PMID 19615732]; PPARG (BioGRID) [PMID 35449157]; PREPL (IntAct/BioGRID) [PMID 19615732].
USP22 interacts with PRKACA (IntAct/BioGRID) [PMID 32707033]; PRKDC (BioGRID) [PMID 35449157]; PSME1 (IntAct/BioGRID) [PMID 16169070]; PTGS2 (BioGRID) [PMID 25817787]; RAB40C (BioGRID) [PMID 33961781]; RCAN1 (BioGRID) [PMID 25546086]; RIC3 (IntAct/BioGRID) [PMID 26186194, 28514442, 33961781]; RNF123 (BioGRID) [PMID 29676528]; RNF19B (IntAct/BioGRID) [PMID 28514442, 33961781]; SCFD1 (IntAct/BioGRID) [PMID 16169070]; SF3B3 (BioGRID) [PMID 35271311]; SGF29 (IntAct/BioGRID) [PMID 19114550, 19615732, 20850016, 24981860, 33961781, 35271311]; SIRT1 (IntAct/BioGRID) [PMID 19615732, 22542455, 23382074, 27183383, 28166203, 28417539 and 5 more]; SND1 (IntAct/BioGRID) [PMID 19615732]; SRC (BioGRID) [PMID 31511647]; STAT1 (BioGRID) [PMID 33601053]; STAT3 (BioGRID) [PMID 24969755]; STING1 (BioGRID) [PMID 27801882]; SUPT20H (IntAct/BioGRID) [PMID 19114550, 19615732, 24981860, 32410369, 33961781, 35271311]; SUPT3H (IntAct/BioGRID) [PMID 18206972, 18838386, 19615732, 24981860, 35271311]; SUPT7L (IntAct/BioGRID) [PMID 19615732, 24981860, 35271311]; TACSTD2 (BioGRID) [PMID 33961781]; TADA1 (IntAct/BioGRID) [PMID 19615732, 24981860, 33961781, 35271311]; TADA2A (BioGRID) [PMID 18206973]; TADA2B (IntAct/BioGRID) [PMID 19615732, 24981860, 35271311].
USP22 interacts with TADA3 (IntAct/BioGRID) [PMID 18206973, 19615732, 24981860, 35271311]; TAF10 (BioGRID) [PMID 18206972, 18206973, 19114550, 24981860]; TAF12 (BioGRID) [PMID 24981860, 33961781]; TAF5L (IntAct/BioGRID) [PMID 19615732, 24981860, 35271311]; TAF6L (IntAct/BioGRID) [PMID 19615732, 24981860, 35271311]; TAF9 (IntAct/BioGRID) [PMID 19615732, 24981860, 35271311]; TAF9B (BioGRID) [PMID 18206973, 24981860, 35271311]; TCP1 (BioGRID) [PMID 35449157]; TM4SF5 (BioGRID) [PMID 33961781]; TMED2 (IntAct/BioGRID) [PMID 28514442, 33961781]; TMEM171 (BioGRID) [PMID 33961781]; TRIM25 (BioGRID) [PMID 29117863]; TRIM67 (BioGRID) [PMID 36215168]; TRRAP (IntAct/BioGRID) [PMID 18206972, 18206973, 19114550, 19615732, 24981860, 35271311]; UBC (BioGRID) [PMID 29576527]; UNC5CL (IntAct/BioGRID) [PMID 28514442, 33961781]; USP27X (IntAct/BioGRID) [PMID 19615732, 24981860]; USP51 (BioGRID) [PMID 24981860]; USP8 (IntAct/BioGRID) [PMID 19615732]; VIRMA (BioGRID) [PMID 29507755]; XPC (BioGRID) [PMID 31740444]; YAP1 (BioGRID) [PMID 33777217]; YWHAG (IntAct/BioGRID) [PMID 28514442, 33961781, 36931259]; YWHAH (IntAct/BioGRID) [PMID 36931259]; YWHAQ (IntAct/BioGRID) [PMID 36931259].
USP22 interacts with ZBED1 (IntAct/BioGRID) [PMID 28514442, 33961781].
USP22 is affected by zinc atom (IntAct) [PMID 9603525, 10373431, 10591645, 11406595, 11564863, 14681455 and 12 more].
USP22 is in a complex with ADA (CORUM) [PMID 26468280]; ATXN7 (IntAct/CORUM) [PMID 9603525, 10373431, 10591645, 11406595, 11564863, 14681455 and 13 more]; ATXN7L1 (CORUM) [PMID 26468280]; ATXN7L2 (CORUM) [PMID 26468280]; ATXN7L3 (IntAct/CORUM) [PMID 9603525, 10373431, 10591645, 11406595, 11564863, 14681455 and 15 more]; ENY2 (IntAct/CORUM) [PMID 9603525, 10373431, 10591645, 11406595, 11564863, 14681455 and 13 more]; KAT2A (IntAct/CORUM) [PMID 9603525, 10373431, 10591645, 11406595, 11564863, 14681455 and 15 more]; KAT2B (IntAct) [PMID 11564863, 14681455, 15115762, 18206972, 18250150, 18936164 and 8 more]; SAP130 (CORUM) [PMID 18838386]; SF3B3 (IntAct) [PMID 11564863, 14681455, 15115762, 18206972, 18250150, 18936164 and 8 more]; SF3B5 (IntAct) [PMID 11564863, 14681455, 15115762, 18206972, 18250150, 18936164 and 8 more]; SGF29 (IntAct/CORUM) [PMID 11564863, 14681455, 15115762, 18206972, 18250150, 18838386 and 10 more]; SUPT20H (IntAct/CORUM) [PMID 11564863, 14681455, 15115762, 18206972, 18250150, 18838386 and 10 more]; SUPT3H (IntAct/CORUM) [PMID 9603525, 10373431, 10591645, 11406595, 11564863, 14681455 and 14 more]; SUPT7L (IntAct/CORUM) [PMID 11564863, 14681455, 15115762, 18206972, 18250150, 18838386 and 10 more]; TADA1 (IntAct/CORUM) [PMID 11564863, 14681455, 15115762, 18206972, 18250150, 18838386 and 9 more]; TADA2B (IntAct/CORUM) [PMID 11564863, 14681455, 15115762, 18206972, 18206973, 18250150 and 11 more]; TADA3 (IntAct/CORUM) [PMID 9603525, 10373431, 10591645, 11406595, 11564863, 14681455 and 15 more]; TAF10 (IntAct/CORUM) [PMID 9603525, 10373431, 10591645, 11406595, 11564863, 14681455 and 15 more]; TAF12 (IntAct/CORUM) [PMID 9603525, 10373431, 10591645, 11406595, 11564863, 14681455 and 14 more]; TAF2 (IntAct) [PMID 9603525, 10373431, 10591645, 11406595, 14681455, 15115762 and 2 more]; TAF4 (IntAct) [PMID 9603525, 10373431, 10591645, 11406595, 14681455, 15115762 and 2 more]; TAF5 (IntAct) [PMID 9603525, 10373431, 10591645, 11406595, 14681455, 15115762 and 2 more]; TAF5L (IntAct/CORUM) [PMID 9603525, 10373431, 10591645, 11406595, 11564863, 14681455 and 14 more]; TAF6 (IntAct) [PMID 9603525, 10373431, 10591645, 11406595, 14681455, 15115762 and 2 more].
USP22 is in a complex with TAF6L (IntAct/CORUM) [PMID 11564863, 14681455, 15115762, 18206972, 18250150, 18838386 and 10 more]; TAF7 (IntAct) [PMID 9603525, 10373431, 10591645, 11406595, 14681455, 15115762 and 2 more]; TAF9 (IntAct/CORUM) [PMID 9603525, 10373431, 10591645, 11406595, 11564863, 14681455 and 14 more]; TAF9B (CORUM) [PMID 18206973, 26468280]; TRRAP (IntAct/CORUM) [PMID 9603525, 10373431, 10591645, 11406595, 11564863, 14681455 and 15 more].